# UACAGCU

Organism: Mus musculus
Source: miEAA, miRBase Seed family mature

microRNAs (1):
- mmu-miR-9b-3p
